HDGF (heparin binding growth factor) (part 2 of 2)
Homo sapiens, TFLink, small- and large-scale evidence

Targets, continued:
SGSM2, RPS6KB1, SLC22A23, AURKA, MSH5, SCAMP3, MED20, KLC4, C1RL, TOP3B, TAGLN, HOMEZ, INIP, PLXNA3, RXRB, PRDM8, UBE2Z, COPG1, MAPKBP1, UEVLD, RNF43, CD2AP, EPS8L2, RNF149, DMRTC2,
PLEKHM2, APLP2, HEMGN, RAB6A, MYL5, WDR13, CLHC1, MAPK13, PDHA1, SLC7A8, QTMAN, RINL, AMPD3, FRMD8, LCNL1, TPGS2, RTF2, PHACTR4, DDA1, TRUB2, EP400, ADI1, FPGS, EP300, NCAPD3,
STMN3, ELL, FOXP4, TMEM182, SAMD4B, SPC24, STYX, GNB1, NUP155, TRMT13, DECR2, TNNT1, NABP2, YIF1B, EPB41, APOBEC3G, DRC10, LAMTOR2, ACBD4, PCNX3, SPINT2, CBLN3, CTDP1, SYVN1, TOMM34,
IL17B, ACAT2, PFKP, PAQR3, OSBPL9, MIB1, REEP3, FHOD1, CCT6A, WDR44, NT5C2, MRPL28, SEC23A, PPP1R8, ESPNL, TEAD3, RIOX2, APLNR, IPO9, MIF4GD, CIZ1, RPL37, TMEM98, ZNF496, HNRNPUL1,
TUFM, BARD1, KLHL18, TNFRSF17, TMEM74B, SAP30L, ZC3H8, IL2RG, SNCG, RCE1, TM7SF2, STX5, NDC80, MAG, UBA6, LYN, FAF2, DCHS1, ETV3, H2AC18, SP6, ZNF304, ZNF655, CHCHD1, KRIT1,
RHEBL1, FAH, GSKIP, DSN1, SCD, DNAJC17, SIRT7, SH3YL1, SHBG, RNPC3, TULP2, UCP2, PFDN6, SNRPD2, RPF2, ZNF778, TTC16, PIM3, SFT2D1, SLC38A12, AGO3, NDUFC2, FBLN2, THOC2, CUL1,
EHMT2, TKFC, ANKRD13D, EIF2B2, KIZ, MLH1, RCSD1, MYO9A, DPM2, HCFC1R1, LOC645967, NOP53, E2F3, TNFSF9, NLK, FAM185A, TBC1D8, RFK, MLF2, SACK1E, FBXW4, CLVS1, HDC, C8orf44, HOOK3,
CAMKMT, ZC3H11A, NENF, AUNIP, TSPAN17, ARHGEF25, DND1, TDP2, RRP8, YARS1, S100A1, TPD52L2, DENND2B, ZYG11B, ABHD4, DLX1, CCDC33, SMYD1, CCL5, CTXN1, NFATC2, TAPBP, MDK, STT3B, WDR6,
LSM7, XYLB, PTGDR2, TUBA4A, ZDHHC8, MARCHF9, SRSF9, STRA6, MORN5, NQO1, CDK5RAP1, OPTN, MSN, H2AC11, ZBED11, MADCAM1, SNTB2, FAM219B, ASF1A, GDPD5, H3-4, RIC8A, GPR3, ACOX1, KLHDC10,
ZNF3, PIGX, HBD, FAM20B, SHISAL2A, PTGER1, WARS2, QPRT, HSCB, UBASH3A, GMCL1, DACT3, TCTA, SETD9, GDF11, PXT1, ESRRA, IQCC, ACVR1B, UBE2S, GCN1, VPS13D, GLRX5, AGPS, TYW3,
JUNB, NTN5, NR1D1, LRG1, BOLA1, FOXO6, FOSL2, RBL1, PIN4, HDAC11, SNRNP200, TYMS, NUSAP1, DAP, ILKAP, GALK2, STK24, ZNF579, STK4, LRRC42, TMEM8B, MROH6, TIGD6, DMBX1, FAM241A,
ENTREP3, NCOR1, ACP5, PNMT, CORO1A, TMEM272, OIP5, CALY, ACAD10, NFYC, RSPH6A, POU6F1, SLC25A20, RASGRF2, TMEM143, PTPRF, RAB13, NTRK1, CKAP5, C5orf22, RUSF1, REX1BD, GNLY, MYD88, RUNDC1,
ARHGDIB, ACKR2, TGFBRAP1, HARS2, GNA13, PSD4, BOLA3, CCDC28B, RCC1, ZNF512, IBA57, LIMK1, ZNHIT2, ATP2B4, PPP2R2D, SCAMP2, USP32, NCOA1, KLF1, ICAM1, SLC35H1, GSTM3, HMG20B, TSACC, AGAP3,
TSPOAP1, SNAI3, PCTP, OTUD5, B4GALT2, VARS2, VEPH1, METTL15, TMEM87B, EREG, RNF38, CD37, KIAA1958, PKIG, PLXNB3, ATP6V1G2, CILP, ARPC1A, LRP3, MAT2A, MED1, AIF1, OGG1, HCST, TMA16,
MED15, NDUFAF4, ZNF395, METAP1, AP5Z1, MTMR14, AHNAK, AVP, AVPI1, LDLR, PHPT1, DKKL1, GRAMD4, EED, VASN, CDC42SE1, RNASEK-C17orf49, CPNE5, EXOSC6, H2BC21, ISG20L2, CHST14, PSMA4, MED24, LRRC37A3,
COPS6, PTBP2, NKAIN4, ZNF575, ATP5F1D, SOCS5, MED8, WDR74, CTNNBL1, PUS10, NEK8, HSPA5, DSTYK, HNRNPDL, ABL1, NDUFS3, SERINC4, KLHDC1, NAXE, ATXN1L, TET1, BAG2, HEMK1, SPHK2, ASIC4,
SLC25A40, N4BP3, ZFP36L1, DUS1L, MSANTD3, PDCL3, RAI14, TRIM63, PLOD1, PSMB4, PATL1, ZBTB2, DNAL1, SSMEM1, RTN4, CADM4, DOP1B, RRP12, LGALS1, NUDT9, CKLF, RREB1, CTSC, ARHGEF2, ZNF296,
TRAPPC9, TBC1D13, COXFA4, ESCO2, TAMM41, DPP3, TXNL1, HEXIM1, CA1, NRBP1, ITGA2B, SON, TDG, PANK3, CHST12, RILPL2, CEBPE, BRD7, LRGUK, BRD3OS, CHTF18, TTYH3, ZNF511-PRAP1, CHD9, MRGBP,
PIP4K2B, SEMA4G, SYNGR2, GOLGA4, DLG5, RPUSD4, SLC5A11, RPS6KA4, IDH3A, SGTB, ANKRD50, MACO1, PUS7, PPP1R18, GAL3ST3, EHBP1L1, TRMT2A, PEBP1, FSAF1, TMEM248, NONO, FXYD1, TWNK, SH3BP1, GSK3B,
DIXDC1, NDUFS5, GSS, LIMD1, ANXA4, ANKAR, CACUL1, ADGRA2, BAHD1, TUBB1, SHFL, CCNB1, PDCD5, TRDMT1, DEAF1, CLTA, PCGF2, PGF, SIRT4, KIF20A, ZFYVE9, PLCB2, PSAP, ATG2A, B4GALT3,
GET4, ZBTB4, MMACHC, RHOD, NHLRC4, AAMDC, TMPPE, GLUD1, NME3, LACTB, ARPC4-TTLL3, ATG4D, SYNC, PRP4K, TBC1D10A, PTK6, ZCRB1, S100A2, G6PD, TMX2, MSMO1, PAFAH1B3, CIMAP1B, ELAPOR2, FAM53C,
ASIC1, CLTCL1, HRAS, NHLRC2, ANGPTL6, TADA3, SF3B5, SLC39A11, ZNF442, ATOX1, CCDC106, HMGB2, RABGGTA, LIMA1, PHF1, EWSR1, DCUN1D2, MRPL52, RAB5IF, NFKBIB, ADK, PTPN1, WDR87, ABCF3, GRB7,
SLC33A2, FHL3, AMD1, SCNM1, RBM34, RPL7A, KLK1, LRRC37B, CRHR1, PRDX2, MAP4, DBF4, MPP1, BTBD1, PCIF1, ATRAID, ARHGAP21, ZSCAN29, E2F1, CYTH3, DCAF7, THNSL1, SLC30A1, INPP5B, TAF10,
PIP4K2A, PDGFRB, BATF2, SUPT6H, PRAM1, PIGB, EPOR, ZC3H18, SHROOM1, SLC25A39, RALGDS, KLHL6, CEP20, KNSTRN, CZIB, BANF1, TIPE2, ADIRF, GOLGA7, CYRIB, CFAP144, PLIN3, EPS8L1, SPON2, HOXB9,
UBFD1, ZNF710, MITD1, NUDT4, ELMO3, CYLD, SLC16A1, LCMT2, MAP2K5, CCDC137, SOX12, DPH5, DPH6, HMGN2, TIMM17B, CPT1C, MCL1, KCTD9, ZNF692, TOR3A, SRM, NCKAP1L, GDPGP1, THAP9, FPR1,
GSTP1, NCAPG, ATG2B, SENP3, PRSS27, RPL41, PRPS1, NAALADL1, EIF4B, PPP1R12A, SLC3A2, ARRDC2, MRPL10, C2CD2, ORMDL3, DNASE1, WDR83, CAND2, MKS1, CHKA, ETV2, SRRT, CPED1, NHERF1, EPC2,
MMAB, BEST1, LIN9, NDUFA2, LPIN2, ASB7, CTNNBIP1, PIP5KL1, CDK3, NIBAN1, MCM9, DUSP28, DMKN, NFATC4, TRAF3IP2, TRAPPC3, KLHL26, EOLA1, SEPHS2, GPS2, H2BC14, SPAG7, PPARD, ZCWPW2, UCHL5,
PHGDH, NACA, B9D2, CLCC1, MOSPD1, PANO1, MAP3K14, SETD4, CREBL2, SS18L2, KDM6A, AGO4, C2orf92, GUK1, ERMP1, NECTIN2, STARD4, ZNHIT1, TRABD2A, PLCD3, BAP18, EHD1, CPNE2, FADS1, DCAF12,
SLC26A2, PARP14, RPRD1A, ZNF558, SLC4A8, CCNE1, ITGAX, PSMD13, IGLL1, TMEM63B, AP2M1, TMEM68, GAB3, NUP107, FOXL2NB, FOXN2, APAF1, CTDSP2, GTF3C2, REEP5, DSC2, METTL26, SENP5, MDS2, CYBA,
STXBP1, CBFA2T3, NKIRAS1, ZNF852, MAPK14, RUFY4, KDM4B, ADGRF3, S100A6, MAVS, ATP1B2, UBALD2, TRAIP, CASP3, CHMP3, AKAP10, RPN2, IQSEC1, TXLNA, RPL35, SQLE, KRCC1, ZDHHC4, ARID3A, RENBP,
SNX21, KIAA0319L, NSD3, CMPK1, CENPV, ZNF562, GNAQ, TMPO, CDKN2C, MRPS10, ZNF441, TTC27, TIMM29, PHLDB1, ZNF136, EHMT1, TESPA1, CBARP, COL6A1, PPP6R2, ACTN2, ADAMTS13, CAP1, EXOSC7, TMUB2,
PEX12, LENEP, FLCN, RPS19BP1, HDGF, COMMD10, TMEM120B, TNRC18, EIF5, ADCK5, TKT, MTX1, NDUFV2, DCUN1D3, TM2D2, NSUN4, RBM39, E2F8, ASL, DNAJB2, CDC14A, INTS14, GNAI3, CHMP2A, DNAAF3,
ZNF512B, TMEM65, DNAJC1, CAPN11, NFKBIE, RASA2, LONRF3, AKT1, MAPK9, SNRNP25, POLH, SLC39A9, MYL6B, MBTPS1, CMBL, WEE1, MOCS2, SSX2IP, CES3, ARL6IP1, MYH9, PRMT7, COMMD5, PRUNE1, RBM15,
UNC119, DGKD, WDR20, RNF19B, C1orf122, PSMB6, CTHRC1, IL17RE, HGSNAT, SIGMAR1, RACK1, HSH2D, TRAK1, PPP1R27, PNPLA2, CWC25, NT5DC4, TSEN15, SETD5, ADD1, EEF1G, PPIL1, NSUN2, MSRB2, ARRB1,
TMLHE, GPR176, NBN, COL16A1, TMEM218, ARID1B, AP4M1, HMBS, KCNC4, SH2D2A, SLC25A45, SYNGR1, SSC5D, ABHD17A, EIF1AX, C7orf25, NFKBID, USP14, ANLN, RNF182, CRTC3, CST11, MARCHF6, EXOC8, TCFL5,
ATMIN, ALAD, BRD8, GLB1L2, SCLT1, TGIF2-RAB5IF, DCAF4, GPI, EIF2B4, CDC42BPG, CTR9, RNF187, MPG, DDX27, ANAPC16, CEACAM16, CARD8, ETHE1, ENKUR, OSBPL7, RAP1B, STRN4, CFAP119, PLAG1, ALKBH8,
FBXO8, RTP3, HINT2, KIAA0319, SDCCAG8, VCF2, SFT2D3, RAB31, RHPN1, MAGIX, ZBTB40, SLC5A6, MIOS, BCL6B, HBG2, PLCG1, CNPY3, NUP93, EFHB, DMAP1, SMIM19, KMT2B, PSMD9, MRTO4, ORAI2,
CCDC12, VPS4A, ZNF143, AMMECR1L, GPR108, GGCT, TRMT5, JMJD6, RBM43, PES1, TRIB3, RHBDD2, TXN, DHX35, ACTN3, TPPP2, REEP6, SHARPIN, TMEM242, PGD, FAM90A1, LZTS3, TCF12, DLX2, UNK,
RNF157, C21orf58, PPP2R5D, FZD5, ZCCHC7, NES, UBE2I, TSPAN10, TRIM35, PLEKHJ1, CRTC1, MPZL1, FKBPL, NDUFB3, GIP, SH2D3A, BLTP2, TENT5B, FAM47E, C10orf71, RRM2B, PSCA, ZSWIM9, PIGO, MEI1,
DCTN4, PLAUR, PDCD11, NPW, ATXN7L2, ZNF256, TLCD4-RWDD3, UBALD1, SLC29A1, NIBAN2, EMD, IL22RA2, PIDD1, MAPKAPK3, ZGPAT, FLAD1, PAK4, MATCAP1, ARMC5, ADGRG1, ZSCAN10, SKIC2, CDCA2, IQGAP3, DTL,
SEC11A, EPOP, PHF10, DPH3, LINGO4, LNX2, CRY1, GLRX, EME1, RNF114, EGR3, PROCA1, PARPBP, PRR12, DAPK2, ZNF138, PTMS, FAM199X, PYROXD2, CHID1, TINF2, RUBCNL, GBF1, IGLV4-69, SLC66A1,
PDLIM2, BTG1, HNRNPF, OCEL1, ZNF775, ZNF74, F11R, C19orf47, EMILIN1, RINT1, MAPKAP1, PPP5D1P, CCL25, ASB3, SRPK1, ZDHHC20, SLC25A33, THAP2, KIF22, PLAAT4, LYAR, TMEM245, RO60, FBL, SRP72,
KLHL36, CD300A, SRP14, MGRN1, HIP1, SELL, GNB1L, PDLIM1, FBXL13, RIDA, ATP5ME, DNAJB14, ADAMTS14, CCDC157, PLEKHN1, BTK, TNFSF10, TINAGL1, SERINC3, PNPO, ZNF426, SLC61A1, MIP, TSSK3, SLC41A2,
SOHLH2, CASP8, UCN2, CAGE1, ZBTB1, HPCAL1, TBCCD1, TBX10, SH3BP5L, LY6G6F, ANP32A, BTF3, AKTIP, TPCN1, USF3, ZBED6, RBM4B, C11orf71, SLC45A2, DGCR2, GLOD5, SH2D6, DNAI4, PPP1R16A, AK3,
ZMYND10, MBTD1, SLC2A10, PCSK4, TRPT1, CUL7, MAZ, STOML1, TIGD5, AUP1, WDR1, HSD17B14, DNPH1, ZNF25, C2orf68, PHKG2, MTRF1L, YES1, BCR, SPECC1, PWWP2A, RUSC1, RAB23, GTSE1, RTL8C,
FAU, ATP6V1G2-DDX39B, SKI, LAGE3, FCHO1, HHEX, MAD2L1, APIP, INPP5D, LGALS3BP, SH2D5, H2AC12, CCDC120, KMT5A, UBE2Q1, NOMO1, SIGLEC8, LDB1, PPIL3, TTC31, TMEM170A, SLAIN2, RELL2, TRAPPC14, RLN3,
CHPT1, PTPN18, PDIA4, ITFG1, CD151, VCPIP1, ZNF609, UTP18, KYAT3, RPS25, SKIC3, ZNF672, SLC25A28, CDC25A, DCBLD2, CYB5D1, DCAF13, SPG11, NDUFA7, SLC23A3, SETD1B, BEND3, RAB11A, DSCR4, SIVA1,
CYBC1, SMAP2, TBC1D22A, AK6, MTFP1, SLC7A6, DRAXIN, MINDY1, ABHD8, NOL9, SDC3, IRGQ, DYNC2I2, CSK, EI24, KCND1, ATP6V0C, PDLIM7, EXOC3L2, ZNF358, HAUS3, CAPN10, MEX3A, RABEP2, MAP4K1,
RAB4B, TMEM97, CHPF2, EOLA2, SCUBE2, SPAST, RAB5A, IL11, TMEM167B, STAU1, PEMT, XBP1, IFNGR1, UBA3, GTPBP3, TSPYL1, CLIC4, VEGFA, NACC2, FBH1, OTUD1, RHOG, BPHL, DSCR8, PHETA1,
INSIG1, ZNF740, ARHGEF37, CTTN, SDSL, GK5, SBK3, CLN3, DNAJA2, MTFR1L, SLC16A3, RALA, PTP4A2, TACC3, MATR3, NGLY1, CLDND2, RCCD1, ATF2, HARBI1, RAB21, SH3BP2, ARG2, SAYSD1, ATP6AP1,
MON1A, CEP250, SENP3-EIF4A1, DNAAF2, FURIN, TAGLN2, PRKRA, TMEM168, SARS2, CCDC148, PPP4R1, MAP3K2, S100A13, ATL2, ICMT, DIP2A, COMMD1, KIN, CENPQ, ADAM15, VIPR2, MRPL50, ELF4, SRSF7, ANKS6,
KCNJ14, TEC, B3GALT6, OAT, DNASE2, SNUPN, ERGIC1, FAM193B, KIAA0930, LYRM7, MED22, CRLF3, RND1, NASP, KCTD21, POLE2, SAV1, GHDC, CYBRD1, XPO1, CISH, ROM1, SYMPK, LST1, SLBP,
BTG2, NUDT21, COLGALT1, PPT1, AP1S3, ENG, AGO2, SP2, MISP3, IRF2BP1, PECR, TLE5, LRIG2, VKORC1, DNASE1L1, CMPK2, TSSC4, MLEC, USF1, CCDC97, RPUSD1, NAPA, GGPS1, P2RY11, DVL2,
ORC1, IFI30, DCAF6, MCM8, LDHA, MPST, R3HCC1L, PP2D1, ECE1, FNDC3B, AARS2, MYH7, TOR4A, RMP64, IL23A, TMBIM6, CDON, HEY1, SMG6, N4BP2, COA8, WT1, BMP2K, XPO7, ANKRD62,
CREB3, WFDC3, TMEM267, TRMT1, RNASE12, GPT, BUB1B, MIX23, PLEKHG4, ITGA5, CNOT3, UBE2J1, WHR1, CD226, DLG2, TLE6, KIAA0586, TMEM217, LIG1, RNFT2, SSR4, BMI1, TRNAU1AP, ARMH4, BCAT2,
ZNF217, PHF20, TSPAN1, SIX5, NEK6, SMG1, CES2, STAT3, FOXM1, RAP1GDS1, ZNF557, CA5B, ZPR1, ANKRD40, ATP6V0E2, SACK1H, ZWILCH, PHYKPL, ZMIZ2, BFAR, MEF2A, ZBTB35, NOPCHAP1, ZNF574, MED17,
RPS6KA2, ZFPM1, H2BC11, ALDOC, ENOSF1, DCTN6, U2AF2, LRRC24, HYAL2, NUP210, MEX3D, HPGDS, TNFRSF13C, LRRC8D, PITRM1, SVBP, INPP5A, URGCP-MRPS24, TMEM52, IZUMO4, GON7, LPCAT1, MTCL2, SSU72, VWA1,
RTEL1-TNFRSF6B, ZNF48, MVD, MR1, SLC6A9, KLF11, LYVE1, SRC, RNF220, ORMDL2, MCRIP1, EXOC2, TTL, FAM76B, PEDS1-UBE2V1, YIPF5, MED18, SLC16A5, PROSER3, ADPRS, DPEP1, C16orf86, LEPROT, SLC2A8, TRIM17,
RBM15B, ZSCAN21, TNIK, CENPS-CORT, ZNF460, NADK, TTC33, ACHE, BTBD2, RALBP1, TMEM95, CCDC9B, MTMR4, RYR1, ST6GALNAC4, CARNS1, KDM3A, ZNF628, CNP, TRAF4, HOXB4, LCAT, MYEOV, CLASP1, SMIM38,
CCL27, ARFGAP2, UBE2K, MED13, PSTPIP2, ATP11B, ZDHHC12, SLC26A8, TCN2, ACSS2, TMCO1, SULT6B1, PAXIP1, LTBP4, TMEM69, YJU2B, STX2, PMM1, PHF13, AASDH, ELOC, ARHGAP17, FKRP, RNGTT, LMBR1L,
GGT7, IFT38, SLC23A1, NUFIP2, CASP7, DYRK1B, SPRED3, TTC13, TNFAIP3, PURA, KIFC3, DGKE, ARNT, MZF1, YIPF2, SORT1, ENO1, ARIH1, CHD1, TARBP2, NAB1, BMF, TMEM161A, FZR1, FLT3LG,
HDGFL2, EEF2K, RNF224, APC2, FBXO5, APOBR, LZTR1, ARHGEF19, CCND2, MEA1, NCBP1, APBA3, TP53BP1, P3H1, WDR24, AGBL2, PRDM15, GABPA, CCDC85B, C5orf15, SMIM22, DEDD, H2AC4, PLAGL2, CCNF,
PHLDA2, ZCCHC3, NDUFAB1, DUS3L, SUGP1, NIPAL3, MAP1LC3B2, TPMT, RBSN, CPNE3, MAD1L1, DPH2, KIF2A, UBE2D4, LAMA5, UTP15, LEPROTL1, POFUT3, SPMIP8, MRPS18B, PPARGC1B, ALOX12, NUP133, GRINA, C1orf174,
SEC14L5, ESF1, TP53INP2, ZNF788P, YWHAG, BAIAP2, C22orf15, FBXO31, RPL34, ETFB, CFAP184, MAK, NOL11, IRAK1, JARID2, GIGYF2, FXR2, USP5, GALNS, ACAP3, C4A, QNG1, NOL12, TCTN3, SCT,
ITPRID2, ZSCAN22, CORO1B, CD300H, C2CD2L, OSBPL8, THOC6, MTG2, SEC61A2, AMH, LPIN3, ARF1, RIMBP3, EIF3A, UBE2M, NCOA2, DBF4B, KCTD20, CBX5, SLC25A51, TMUB1, GZF1, OTUD6B, FIBP, NCAPG2,
TFB1M, RAD23B, NFS1, RFX7, PIGG, FXYD3, POLR2L, ZNF205, FSD2, PPP2R5A, BPNT1, SAMD10, RAB27A, HMGCS1, H4C1, SPN, TSPAN13, POLR1B, ZNF341, ANTKMT, ZNF215, UBE2F-SCLY, LRRC27, HSP90AB1, CXCR6,
MICOS10-NBL1, ERMAP, RAC2, RAB40C, CCDC87, BLTP3B, MIA3, EAPP, SNX30, C3orf86P, GRPEL1, HCFC2, TSPO, PYM1, SLC9A6, GABBR1, RETSAT, MOB4, DIRAS1, HNRNPL, QPCTL, RHBDD3, EGFL7, KIF9, NCLN,
CHCHD4, CALU, GRK2, MAN2A2, LYSMD3, GLT8D2, CCDC71L, NHERF2, ZNF563, RPP21, GDPD3, MYLIP, LAMTOR1, CEP63, RPP25L, EIF3I, PSEN2, MRPL55, VEGFB, SMIM29, LEPR, DDX6, EFR3A, HSD17B6, CMC4,
ELK4, VASP, CBLL1, POLD1, RAB34, ANKRD9, DTNBP1, SPRY3, AP4S1, CSNK2A1, NUCKS1, CA11, GJC2, TICAM2, SWI5, NDRG2, ICAM4, RAMAC, ADAMTS4, FHIP1B, NUTM1, CRACR2B, HECTD2, THEMIS2, WRN,
IP6K1, CXCL8, MSH4, FNDC4, GNA12, RFESD, TADA1, PROS1, VSIG10, NSMAF, LTK, TIGD4, CENPH, PLEKHG5, PRICKLE3, CHMP5, LCN8, RAPGEFL1, CHTOP, PPOX, HNRNPR, SNPH, ST7L, LIN7B, SPIN1,
GSTO1, CETN2, ZNF18, SMCR8, TARS3, ABHD5, DNAJC2, ATP6V1C1, GPR137, BCAS2, GPRC5B, RSL1D1, TAOK3, LRWD1, RAPGEF1, POLR3GL, C1orf74, LBHD1, ATL1, ABCB8, CCZ1B, PRRT2, CCDC142, POLR3D, PIH1D1,
FKBP5, MROH7, WSCD2, GORASP2, MKNK2, GGNBP2, AGK, SRR, PGBD2, ABHD14A-ACY1, DIABLO, BROX, ZNF146, PI4KA, PLPP5, STAT6, MDH2, NRROS, PLCB3, DIDO1, PTPN23, TEF, BCL2L12, PPM1N, MAGOHB,
PTTG1, SSRP1, CKS1B, HAPSTR1, PGPEP1, TMEM179B, TBC1D31, RPS8, SPRED1, CERS5, ZNF280B, ANKRD37, VILL, ZSCAN26, ARRB2, PPIA, SWT1, AGTRAP, SLC25A25, HSPBP1, CC2D1B, OXLD1, ROPN1L, CNTRL, PARP12,
ANKZF1, IL10RA, ICAM5, ANKRD42, CAMK2G, HUS1B, ELOVL6, DDOST, ARID4B, HTD2, C3, TINCR, SLC25A21, NOP9, LINC02694, UNC93B1, DNAJB1, PNPLA6, PNRC2, ATP6V0D1, C19orf85, GMEB2, NRL, SLX4IP, ZNF688,
MIMS1, C2CD3, NDUFA6, PRKAB1, PHLDB3, PTK2, KLHDC3, NCBP2AS2, FAM178B, COX7C, OBSCN-AS1, CDC37, CIAO2A, SLC35B2, GALE, FAXDC2, THSD8, MYG1, CHD2, RGS5, KREMEN1, AP2A1, EIF3H, COIL, RANGRF,
ENOPH1, CUL9, COQ10B, KNTC1, FAM89A, CCNH, TMEM214, CDC7, MRPL18, RPL36A, NEURL3, ZNF585B, MRGPRE, NDST1, VPS26A, PPFIA4, BCL9, KIAA1328, TMEM268, COG4, OTULIN, TSSK2, STAR, FRS3, SLC38A5,
HDAC3, ZNF207, ELOA, SCAF4, COG8, FBXW5, PDE4A, PCYT2, PTPN12, OMA1, ALPK1, KCNQ4, LPCAT4, TTF2, CNN1, EGLN3, ZNF576, TMEM129, NR1H2, PHRF1, HPS4, EMC4, TTC39B, DLEU1, HNRNPA0,
CSAD, ZNF236, RPL32, SERTAD3, ACADVL, DPH7, TRIP13, KATNBL1, PTMA, DAZAP2, CCDC83, CLK3, CACNB3, RIC1, PARP10, PPP4R3A, TSPAN32, CHLSN, BBS2, C5AR2, WNK4, YPEL4, CACYBP, EIF4G3, VPS13B,
HSF1, HBE1, SEMA4B, EEIG1, TNFAIP1, PGLS, RCOR1, PUSL1, PPP3CC, NDUFV1, CIB2, IGSF3, SLC7A4, PANK1, RASL11A, TOMM7, EXOC7, SNX17, WDR27, ACYP1, ATP2B1, ZC3H7B, FYN, RALB, PATL2,
FLOT2, SUMO2, CDH15, AFF4, SIN3A, H2BC4, MLYCD, NDUFS6, SLC25A18, DCLRE1B, RPUSD3, TMEM203, CCDC71, MRPS11, INPP5K, MED12, RAB3IL1, LGALS12, POLA2, LYPLA1, ANAPC13, CCDC6, C19orf25, OR2V1, CANX,
TMEM221, ARHGAP45, FCHSD1, TOMM22, MYSM1, PLEKHO2, SPAG8, FCER2, SNAP29, RANBP1, AVPR2, DRC12, POLR2J, CDAN1, UQCC3, PCBP1, MRPS16, ATP8B4, GLB1, SLC5A2, CCDC22, HSP90AA1, NOL4L, LSM3, ATG9B,
ZNF414, CPEB1, CDH1, GDF15, CD59, PTH2, USP4, TGM5, PRF1, HAS1, WDFY3, DDX19A, FTCD, TMEM141, SPMIP11, TIMP1, CABIN1, NFKBIL1, ERLEC1, RASSF4, PTP4A3, KLC1, GJD3, AKR7A2, E2F5,
MCCC2, CLDN15, DENND4B, MCAM, ATN1, MYRF, TMEM258, HNRNPA1, RTN2, KREMEN2, PRPF38B, USP34, WDR33, BCL10, RPS15, OVOL3, LSM14A, CDK9, TUBB4A, RMI1, P4HA2, PGBD4, DCTPP1, ACTR3, IL4I1,
TOE1, FSBP, TMEM120A, MTREX, GMFG, CPSF3, MRI1, ZCCHC24, SLC35B1, PSMB1, AHNAK2, KRT19, SLC24A1, RHOA, GINS3, SEMA7A, DUSP22, PLEKHH3, MEF2D, PIERCE2, MFAP1, DGKQ, ABCC10, ODAD3, DAP3,
SBNO1, PHF2, HDAC6, FNDC8, H2AC21, CSNK2A2, RNF32, HECTD3, RPL23A, PKMYT1, MACIR, HSPG2, GPANK1, GEMIN6, CARMIL2, PFKL, LEMD2, SART3, UFSP1, LTBP3, SV2A, MPI, SMARCD2, KCNN1, ARL5A,
CCDC34, GPSM3, FAM193A, PLPPR2, FBXW2, RRP36, TMEM38A, LSM4, KPNA6, PABIR3, PKN2, CDCA8, STAG2, PGAP2, ZMYM5, ABHD16A, SIGLEC9, PLXNA1, SH2D7, ADAM8, INPP5F, PPP3CB, CDC25C, PRADC1, TSN,
KEAP1, MICOS13, TMEM14C, SMCO1, EFCAB10, MSANTD1, CT55, SLC25A6, PPP1CA, COL7A1, SAP18, PLD1, PLEKHF1, SYNGR4, CDR2L, XRCC6, HMGN1, GOT1L1, TNFRSF21, BBC3, COQ4, IMP4, CITED4, EPDR1, C3orf18,
LRRC71, IL12RB1, UBAP1, EFEMP2, VPS37D, SAPCD2, ANKMY1, CDNF, FOXL2, RNF11, DIS3L, DDIT4, NDE1, SLC67A2, SLC67A1, BAP1, NRBF2, BRD4, CDT1, ZNF391, PDE3B, CIDEC, TUBG1, ZFP91, LCK,
MEAF6, BLOC1S6, CEND1, SART1, DHPS, DYNLL2, SRXN1, KDM1B, DDIT3, TECR, NARF, SCN1B, CRY2, CCHCR1, MRPS26, ZCWPW1, CLUL1, SMARCC1, KIF5A, PHTF2, SRGAP2, TXLNG, DENND1C, TRIM27, SNAP23,
KRT18, ANAPC7, EPB41L5, DESI1, RPL27A, RHEB, GABRE, EPS8L3, FKBP7, AFG3L2, PRPF4, CEP76, CCDC116, ISYNA1, BTBD19, INF2, PIGS, NCOA4, SLC31A1, NAE1, SAFB, SLC25A32, CD93, ARAP1, GNB2,
ANGEL2, PRRT1, CSE1L, ACAD9, MAPKAPK5, QTGAL, PRTFDC1, UBE2QL1, KLHDC9, GARIN5A, GSDMA, BAG1, ATF1, RPP40, TESK1, ROMO1, NCSTN, CYP27B1, TPM4, TMEM9, DCAF16, ODF1, TTC7A, RDH10, FGD6,
HBA1, NUCB1, KLRG1, WSB1, SPRYD4, HOXC9, SLC7A6OS, RHAG, DDX21, PPAN, YTHDF3, NDRG4, SERPINH1, RAG1, RCAN3, GAK, LSM10, GTF2F2, CNOT7, CNTNAP1, LMO4, GPR55, PDE8A, FBXL19, POLR2H,
DNAJC14, RAVER1, SAMD11, CAD, PINK1, RPL26L1, TXNDC17, LAPTM5, DXO, NUP54, NRF1, HK2, ATP13A4, IFIT3, PRCC, PDXK, ZNF33B, REEP4, SAXO5, SLC25A14, TRPV2, PLSCR3, DALRD3, GATA1, NDUFS2,
USP51, C8orf88, ACTR1B, C22orf23, VEZF1, YIPF1, DMAC2L, TEKTIP1, USE1, GID4, POLN, USP35, RPS16, DHH, STK17B, RPLP1, TAF9, CAPN15, CIC, MRPS9, TMED2, TRIM11, PNPLA4, DECR1, TBP,
SERBP1, CAVIN2, TK2, DCAF1, ATP5MC1, SP5, AKT2, ORC4, DAB1, TTC21A, ZBTB3, GXYLT2, MRPL34, TAS1R1, TUBA1B, PTCD3, IRF1, SMYD5, PIM2, ADNP, IPO5, NDUFA3, BCL3, ISX, TMEM273,
GPD1L, ARL2-SNX15, SEC62, RAP1GAP, SAE1, SCRN2, INO80E, EIF4A1, EXOC3L4, TMEM87A, KCNC3, ERO1A, CBX8, SSBP2, KCTD11, PIP4P2, RBIS, ALAS1, ANKIB1, HINT3, EGFL8, CDKN1B, SNX1, ATG4B, ILK,
TFRC, CD53, CCDC102B, POLE, BCL7C, PEX5, GUCA1B, MICOS10, SUMO1, RAC3, GRHPR, LINS1, KAZALD1, ZDHHC3, ZNF696, JKAMP, TRIM25, SIPA1, SLC16A13, MRPL54, GAL, AOC2, ATP2A2, GVQW3, CREB1,
SDHB, NUDT16, TCAP, POLR1G, DIMT1, RSPH9, GRAP2, DPY19L4, NPIPB2, WSB2, SGK3, PLEKHG2, TSC22D4, NCOA6, ABL2, USF2, TGS1, OTOP2, KRTAP10-6, DQX1, EEF1AKMT4-ECE2, DSCC1, PBLD, CSNK1E, SNAI1,
ERRFI1, BAG4, SLC35A2, PDE4C, ARL1, SERINC5, FBXL12, SPDYC, NRDC, HAVCR2, SMURF1, PPP1R3E, RIPOR1, GOLGA5, MACROD1, GPR180, SELPLG, RPL6, MYL11, MFSD11, IPO8, PIH1D2, XRCC3, KCNK1, PHTF1,
RAB30, EBI3, TNRC6C, MRPL14, PTPRH, ZNF319, WRAP53, SERPINB6, NUP214, RAB5B, ANAPC11, TOMM40L, TEDC2, YEATS2, BTN2A2, NIFK, ZFAND6, SHMT2, ARHGAP30, DENND1A, NPTN, AJUBA, NDUFA12, KISS1R, VAV2,
ACTMAP, BRICD5, EMG1, LY6G6D, MGAT5B, LRP2BP, RNF126, PRAME, C15orf40, GAPVD1, TRMT10B, CLDN20, UBE2Q2, VPS28, RARA, SCAF11, ATP6AP1L, SGSM1, EPHB4, TESC, RSPH14, PLXNA2, SNN, SECISBP2L, PALB2,
UPK2, FBXO28, TP53BP2, PDIK1L, ITPRIP, RAB43, APOC2, GALNT7, SBF1, SLC4A2, RTN4RL2, CLK2, PDGFB, PTTG1IP, FZD2, PTPMT1, PROZ, RPL28, PIGP, ATP5PD, LAG3, RHCE, C5AR1, FAM227B, PSKH1,
WASHC4, APOO, TRGV8, C1orf232, HSDL2, GIPR, GALNT12, NRSN2, PABIR1, CRYZ, DCP2, DPF1, SH3BGRL3, GTPBP2, UBE2C, MGST2, B2M, NPHP4, NTAQ1, SFSWAP, SF3B6, HSF4, RASSF7, PIERCE1, SLC26A11,
HIRIP3, YTHDF1, GALNT5, SRD5A3, NKPD1, ZC3H12A, ECI2, RPL12, DEK, MPZ, BTN3A1, NKRF, TMEM127, PALMD, EBP, EGR1, OXSM, PSMB10, SNRPD3, ACSL3, PBXIP1, IDUA, DENND6B, HEXIM2, DOT1L,
TM4SF19, MRPL40, KLHL27, TMEM25, CCDC134, C19orf84, MAD2L2, NPHS1, BPNT2, IL17RA, GTF3C6, H2BC12, ARSK, ZNF100, LIN54, PIGBOS1, MBD1, VPS8, LY6G6E, EIF2S1, ZNF451, ZFYVE19, SP4, HEXD, RAD54L2,
FGGY, ATP6V1B2, DTWD2, ERC1, PLAU, AMDHD2, USP38, ERFL
